# PMC9528698-NIHMS1835045-supplement-Supp Table 44 18.xlsx-TTN control-Gene TTN

Organism: Homo sapiens
Source: Enrichr library Rummagene kinases
Set type: gene sets mined from supplementary tables of open-access papers
Resource: https://rummagene.com/

Genes (129):
- ADCY9 (adenylate cyclase 9)
- ADGRG6 (adhesion G protein-coupled receptor G6)
- AFF3 (ALF transcription elongation factor 3)
- ALCAM (activated leukocyte cell adhesion molecule)
- ALOX15B (arachidonate 15-lipoxygenase type B)
- ANTXR1 (ANTXR cell adhesion molecule 1)
- ARRDC2 (arrestin domain containing 2)
- AUH (AU RNA binding methylglutaconyl-CoA hydratase)
- C5 (complement C5)
- CADM1 (cell adhesion molecule 1)
- CCDC122 (coiled-coil domain containing 122)
- CCDC146 (coiled-coil domain containing 146)
- CCND3 (cyclin D3)
- CDAN1 (codanin 1)
- CDC42EP3 (CDC42 effector protein 3)
- CEP350 (centrosomal protein 350)
- CHKA (choline kinase alpha)
- CHPT1 (choline phosphotransferase 1)
- CLDN5 (claudin 5)
- CLEC4E (C-type lectin domain family 4 member E)
- CNRIP1 (cannabinoid receptor interacting protein 1)
- COL14A1 (collagen type XIV alpha 1 chain)
- CPM (carboxypeptidase M)
- CRISPLD2 (cysteine rich secretory protein LCCL domain containing 2)
- CSGALNACT1 (chondroitin sulfate N-acetylgalactosaminyltransferase 1)
- CTTNBP2 (cortactin binding protein 2)
- DEPTOR (DEP domain containing MTOR interacting protein)
- DOCK5 (dedicator of cytokinesis 5)
- EAF2 (ELL associated factor 2)
- ELL2 (elongation factor for RNA polymerase II 2)
- ELMO1 (engulfment and cell motility 1)
- FAM117B (family with sequence similarity 117 member B)
- FAR2 (fatty acyl-CoA reductase 2)
- FKBP5 (FKBP prolyl isomerase 5)
- FMN1 (formin 1)
- GAB1 (GRB2 associated binding protein 1)
- GALNT2 (polypeptide N-acetylgalactosaminyltransferase 2)
- GAREM1 (GRB2 associated regulator of MAPK1 subtype 1)
- GCLC (glutamate-cysteine ligase catalytic subunit)
- GFOD1 (Gfo/Idh/MocA-like oxidoreductase domain containing 1)
- GLIS3 (GLIS family zinc finger 3)
- GRB10 (growth factor receptor bound protein 10)
- HCLS1 (hematopoietic cell-specific Lyn substrate 1)
- HECTD4 (HECT domain E3 ubiquitin protein ligase 4)
- IGF1R (insulin like growth factor 1 receptor)
- IL11RA (interleukin 11 receptor subunit alpha)
- INSR (insulin receptor)
- IRAK3 (interleukin 1 receptor associated kinase 3)
- KCNE1 (potassium voltage-gated channel subfamily E regulatory subunit 1)
- KCNMA1 (potassium calcium-activated channel subfamily M alpha 1)
- KLF7 (KLF transcription factor 7)
- KLF9 (KLF transcription factor 9)
- KLHL24 (kelch like family member 24)
- LHFPL6 (LHFPL tetraspan subfamily member 6)
- LIMD1 (LIM domain containing 1)
- LMO1 (LIM domain only 1)
- MAN1A1 (mannosidase alpha class 1A member 1)
- MDM2 (MDM2 proto-oncogene)
- MERTK (MER proto-oncogene, tyrosine kinase)
- MOB3B (MOB kinase activator 3B)
- MPPED2 (metallophosphoesterase domain containing 2)
- MRC1 (mannose receptor C-type 1)
- MRPL3 (mitochondrial ribosomal protein L3)
- MS4A4A (membrane spanning 4-domains A4A)
- MS4A4E (membrane spanning 4-domains A4E)
- NCK2 (NCK adaptor protein 2)
- NHSL1 (NHS like 1)
- NLRP1 (NLR family pyrin domain containing 1)
- NPPA (natriuretic peptide A)
- NPPB (natriuretic peptide B)
- OGFRL1 (opioid growth factor receptor like 1)
- PALD1 (phosphatase domain containing paladin 1)
- PDE3B (phosphodiesterase 3B)
- PDE4D (phosphodiesterase 4D)
- PDGFB (platelet derived growth factor subunit B)
- PDGFC (platelet derived growth factor C)
- PDK4 (pyruvate dehydrogenase kinase 4)
- PELI2 (pellino E3 ubiquitin protein ligase family member 2)
- PIAS2 (protein inhibitor of activated STAT 2)
- PIEZO1 (piezo type mechanosensitive ion channel component 1 (Er blood group))
- PMS1 (PMS1 homolog 1, mismatch repair system component)
- PPFIBP2 (PPFIB scaffold protein 2)
- PREX2 (phosphatidylinositol-3,4,5-trisphosphate dependent Rac exchange factor 2)
- PRKCE (protein kinase C epsilon)
- PRKCH (protein kinase C eta)
- PRUNE2 (prune homolog 2 with BCH domain)
- PSMA1 (proteasome 20S subunit alpha 1)
- PSME4 (proteasome activator subunit 4)
- PSTPIP2 (proline-serine-threonine phosphatase interacting protein 2)
- PTPRG (protein tyrosine phosphatase receptor type G)
- RCAN1 (regulator of calcineurin 1)
- RCSD1 (RCSD domain containing 1)
- RHOBTB3 (Rho related BTB domain containing 3)
- RPS6KA2 (ribosomal protein S6 kinase A2)
- SDK1 (sidekick cell adhesion molecule 1)
- SERPINI2 (serpin family I member 2)
- SESN1 (sestrin 1)
- SH2D4A (SH2 domain containing 4A)
- SH3BP5 (SH3 domain binding protein 5)
- SHMT1 (serine hydroxymethyltransferase 1)
- SLC1A3 (solute carrier family 1 member 3)
- SLC35E3 (solute carrier family 35 member E3)
- SMAP2 (small ArfGAP2)
- SORT1 (sortilin 1)
- SPATS2L (spermatogenesis associated serine rich 2 like)
- SRGAP1 (SLIT-ROBO Rho GTPase activating protein 1)
- SRGAP2 (SLIT-ROBO Rho GTPase activating protein 2)
- SYCP2 (synaptonemal complex protein 2)
- TARS3 (threonyl-tRNA synthetase 3)
- TBC1D16 (TBC1 domain family member 16)
- TBXAS1 (thromboxane A synthase 1)
- TFCP2L1 (transcription factor CP2 like 1)
- THRB (thyroid hormone receptor beta)
- TIMP3 (TIMP metallopeptidase inhibitor 3)
- TMEM236 (transmembrane protein 236)
- TMEM255B (transmembrane protein 255B)
- TNFRSF21 (TNF receptor superfamily member 21)
- TRIM7 (tripartite motif containing 7)
- TRPC1 (transient receptor potential cation channel subfamily C member 1)
- TSHR (thyroid stimulating hormone receptor)
- UBTD2 (ubiquitin domain containing 2)
- VXN (vexin)
- WASHC2A (WASH complex subunit 2A)
- WASHC2C (WASH complex subunit 2C)
- YAF2 (YY1 associated factor 2)
- ZBTB16 (zinc finger and BTB domain containing 16)
- ZDHHC14 (zDHHC palmitoyltransferase 14)
- ZNF189 (zinc finger protein 189)
- ZNF846 (zinc finger protein 846)

Study: PMC9528698
